GO term: extrinsic component of intraperoxisomal membrane
Species: Candidozyma auris
Database: Gene Ontology annotations
Description: The component of the intraperoxisomal membrane consisting of gene products and protein complexes that are loosely bound to one of its surfaces, but not integrated into the hydrophobic region.
Identifier: GO:0005780
Synonyms: extrinsic to intraperoxisomal membrane
Parent terms: is a extrinsic component of organelle membrane; part of peroxisomal membrane
Aspect: cellular component
Evidence codes: IEA electronic annotation

Genes annotated directly (2):
- CJI97_005010: located in, IEA
- B9J08_004926: located in, IEA
